CDP biosynthetic process
Homo sapiens, Gene Ontology annotations

The chemical reactions and pathways resulting in the formation of CDP, cytidine (5'-)diphosphate.

Identifier: GO:0046705
Synonyms: CDP anabolism; CDP biosynthesis; CDP formation; CDP synthesis
Parent terms: is a pyrimidine ribonucleoside diphosphate biosynthetic process; is a pyrimidine ribonucleotide biosynthetic process; is a CDP metabolic process
Aspect: biological process
Evidence codes: IBA biological aspect of ancestor

Genes annotated directly (2):
- CMPK1 (cytidine/uridine monophosphate kinase 1): involved in, IBA
- AK9 (adenylate kinase 9): involved in, IBA
